PFOCR Pathways 2023
Organism: Homo sapiens
Source: Enrichr
Each entry lists genes read from a pathway figure of a published paper.

## PMC2192627 F1
Genes: IRS1, ATM, IGF1, TSC2, TSC1, SIRT1, MTOR, IGF1R

## PMC4113827 F2
Genes: TRAF6, IRAK1, LBP, IRAK4, CD14, TLR4

## PMC7816678 F3
Genes: SLC7A5, AR, TG, DIO2, UCP1, SLC25A44, CD36

## PMC219483 F1
Genes: CBS, FPGS, GSS, MTHFR, DHFR

## PMC2196458 F7
Genes: EGF, FAS, FADD, GC, BID, EGFR

## PMC2198843 F1
Genes: LEF1, APC, CAT, ILK, CASK, ELK1

## PMC2212135 F6
Genes: IGF2R, PRLR, IRS1, IRS2, UCP1, IGF1R

## PMC2212359 F5
Genes: ATF2, MYD88, TRAF6, TRADD, TRAF2, ELK1

## PMC7408838 F2
Genes: POSTN, SRC, CDK6, CCND1, STAT3, CDH1, CDK4, MAK

## PMC2213034 F8
Genes: LYN, CD63, SYK, GAB2, FYN, PDK1

## PMC2213224 F8
Genes: CRKL, SRC, CRK, HRAS, BRAF, GRB2

## PMC5422801 F6
Genes: LATS2, LATS1, MST1, DCK, AMOTL2, CCN2, CDA

## PMC2215765 F1
Genes: IL1B, MYD88, IRF3, LBP, TNF, CD14

## PMC2219351 F1
Genes: SET, GSK3B, DGKD, CDH1, MTCP1, PTEN, EGFR

## PMC3221387 F1
Genes: ZEB2, DTL, CDC7, DHFR, MCM3

## PMC3016890 F1
Genes: ATF2, MAX, MEF2C, STAT1, MX2, CDC42

## PMC2233890 F4
Genes: ARF5, ARF3, ARF1, PEA15, ELK1, PEA15A, ARF6, CDC42

## PMC5727283 F5
Genes: XBP1, ATF6, ATG5, ATF4, ATG12

## PMC2238720 F2
Genes: MYD88, RELA, TRAF6, IRAK1, IRAK4, RELB

## PMC2238789 F2
Genes: MAF, RELN, ID3, BOK, CP, NLN

## PMC2238789 F5
Genes: TH, EN1, SYP, SNCG, THY1, SNCA, PIN1, SNCB

## PMC5222873 F4
Genes: C9, CRY2, CRY1, AGA, C3

## PMC7167271 F9
Genes: FABP3, PHYH, IDH2, MTOR, ACACA

## PMC2246131 F7
Genes: SRC, RELN, GSK3B, DAB1, VLDLR

## PMC2246264 F9
Genes: DUSP10, RHEB, AKT1, REL, PTEN, NFKB2

## PMC2253531 F5
Genes: TUB, MYD88, REL, FADD, MET

## PMC2254474 F1
Genes: RHOA, JUN, PI3, BRAF, ADO, GRB2, GFAP

## PMC2254585 F5
Genes: ATF2, SRC, STAT3, PTEN, FYN, GRB2, PDK1, SOS1

## PMC2257939 F2
Genes: VWF, CHAD, ADO, CD47, CD36, CD44

## PMC4905708 F2
Genes: APCS, CD86, APC, LRBA, CD80, CD28, CTLA4, ICAM1

## PMC2265304 F1
Genes: LEF1, SMAD3, SMAD2, SMAD5, SMAD4, MET, BMPR1A, BMPR1B

## PMC2266794 F4
Genes: DAO, NPAT, AR, MOS, NEK2, TAB2, EGFR, NLK

## PMC2267731 F2
Genes: POU2F1, MAZ, MYB, SERPINE1, FN1, BAX, TANK

## PMC2268054 F2
Genes: SOCS3, STAT1, STAT3, JAK1, ICAM1, JAK2

## PMC2268661 F2
Genes: GCLC, GPX4, IDH2, GSS, GCLM

## PMC2268956 F3
Genes: ENDOG, APAF1, FAS, HTRA2, BAX, GAPDH-PS15, BID, GAPDH

## PMC2268988 F3
Genes: APAF1, BAD, TOPBP1, BAX, SIRT1, MDM2

## PMC2270353 F4
Genes: GRIA2, GRIA3, GRIA1, NPTX1, NPTX2, NPTXR, GRIA4

## PMC2270852 F5
Genes: SMAD4, STAT3, PTEN, MET, MTOR, EGFR

## PMC2276341 F3
Genes: NEUROD2, SFRP4, PIGC, PMF1, TPO, TCF12, ISLR

